Organism: Danio rerio
Source: FishEnrichr library GO Molecular Function 2018
Set type: genes annotated to a Gene Ontology molecular function

Genes (11):
- atp1b1b (ATPase Na+/K+ transporting subunit beta 1b)
- atp1b4 (ATPase Na+/K+ transporting family member beta 4)
- atp1b2b (ATPase Na+/K+ transporting subunit beta 2b)
- atp1b3b (ATPase Na+/K+ transporting subunit beta 3b)
- atp1b1a (ATPase Na+/K+ transporting subunit beta 1a)
- atp1b2a (ATPase Na+/K+ transporting subunit beta 2a)
- atp1a3a (ATPase Na+/K+ transporting subunit alpha 3a)
- atp1a1a
- atp1a1b (ATPase Na+/K+ transporting subunit alpha 1b)
- atp1a2a (ATPase Na+/K+ transporting subunit alpha 2a)
- atp1b3a (ATPase Na+/K+ transporting subunit beta 3a)

Set: sodium:potassium-exchanging ATPase activity (GO:0005391)
